Cerebral Infarction, Left Hemisphere
Homo sapiens, DisGeNET, curated associations

UMLS: C0751010
Class: Disease or Syndrome

Associated genes (11):
- ADH1B (alcohol dehydrogenase 1B (class I), beta polypeptide): score 0.30; CTD; 1 papers
- ALOX5AP (arachidonate 5-lipoxygenase activating protein): score 0.30; CTD; 0 papers
- F2 (coagulation factor II, thrombin): score 0.30; CTD; 0 papers
- F5 (coagulation factor V): score 0.30; CTD; 0 papers
- HBA1 (hemoglobin subunit alpha 1): score 0.30; CTD; 1 papers
- NOS3 (nitric oxide synthase 3): score 0.30; CTD; 0 papers
- NPY (neuropeptide Y): score 0.30; CTD; 1 papers
- PLAT (plasminogen activator, tissue type): score 0.30; CTD; 6 papers
- PLAU (plasminogen activator, urokinase): score 0.30; CTD; 3 papers
- PRKCH (protein kinase C eta): score 0.30; CTD; 0 papers
- VDR (vitamin D receptor): score 0.30; CTD; 1 papers
